Tceanc
Mus musculus, miEAA, miRTarBase mature

microRNAs (4):
- mmu-miR-1955-5p
- mmu-miR-665-3p
- mmu-miR-667-3p
- mmu-miR-709
